Organism: Homo sapiens
Source: DSigDB
Evidence: PubChem bioassay activity

Targets (7):
- GAPDH (glyceraldehyde-3-phosphate dehydrogenase)
- TDP1 (tyrosyl-DNA phosphodiesterase 1): Potency 18.3564 uM
- MAPT (microtubule associated protein tau): Potency 3.5481 uM; Potency 7.9433 uM
- ALDH1A1 (aldehyde dehydrogenase 1 family member A1): Potency 35.4813 uM
- POLK (DNA polymerase kappa): Potency 1.122 uM
- VDR (vitamin D receptor): Potency 25.1189 uM
- HPGD (15-hydroxyprostaglandin dehydrogenase): Potency 17.7828 uM

Compound: Gossypetin
